GO term: reactive oxygen species metabolic process
Species: Mus musculus
Database: Gene Ontology annotations
Description: The chemical reactions and pathways involving a reactive oxygen species, any molecules or ions formed by the incomplete one-electron reduction of oxygen. They contribute to the microbicidal activity of phagocytes, regulation of signal transduction and gene expression, and the oxidative damage to biopolymers.
Identifier: GO:0072593
Synonyms: reactive oxygen species metabolism; ROS metabolic process
Parent terms: is a metabolic process
Child terms with annotated genes: superoxide metabolic process (44); hydrogen peroxide metabolic process (32); reactive oxygen species biosynthetic process (25)
Aspect: biological process
Evidence codes: IDA direct assay; IEA electronic annotation; IGI genetic interaction; IMP mutant phenotype; ISO sequence orthology; ISS sequence or structural similarity

Genes annotated directly (41):
- Atp5if1 (ATP synthase inhibitory factor subunit 1): acts upstream of or within, IMP (occurs in fibroblast) PMID:19096392
- Bcl2 (B cell leukemia/lymphoma 2): acts upstream of or within, IMP PMID:10726970; IMP (occurs in myeloid cell) PMID:12855558; IMP (occurs in brain) PMID:9681465
- Ccn1 (cellular communication network factor 1): acts upstream of or within, IDA PMID:19364818
- Ccn2 (cellular communication network factor 2): acts upstream of or within, IDA PMID:19364818
- Col6a1 (collagen, type VI, alpha 1): acts upstream of or within, IMP PMID:20716577
- Cuedc2 (CUE domain containing 2): acts upstream of or within, IMP (occurs in cardiac muscle cell) PMID:27286733
- Cyb5r4 (cytochrome b5 reductase 4): involved in, IEA; ISO
- Cyba (cytochrome b-245, alpha polypeptide): acts upstream of or within, IMP (occurs in colon epithelial cell) PMID:24185898
- Ddit4 (DNA-damage-inducible transcript 4): acts upstream of or within, IMP PMID:20176937
- Drd5 (dopamine receptor D5): involved in, IEA; ISO
- Duox1 (dual oxidase 1): acts upstream of or within, IGI with Duoxa1 PMID:20233719 | involved in, IEA
- Duox2 (dual oxidase 2): involved in, IEA
- Gls2 (glutaminase 2 (liver, mitochondrial)): acts upstream of or within, ISO
- Il19 (interleukin 19): acts upstream of or within, IDA PMID:12370360
- Il22 (interleukin 22): acts upstream of or within, IDA PMID:12700595
- Met (met proto-oncogene, receptor tyrosine kinase): acts upstream of or within, IMP PMID:23994610
- Mfsd8 (major facilitator superfamily domain containing 8): acts upstream of or within, IMP PMID:35087090
- Mims2 (mitochondrial inner membrane scaffold 2): acts upstream of or within, IMP PMID:39000360
- Mpv17 (MpV17 mitochondrial inner membrane protein): acts upstream of or within, IDA PMID:7957077
- Mpv17l (Mpv17 transgene, kidney disease mutant-like): involved in, ISO; ISS PMID:16631601
- mt-Nd2 (NADH dehydrogenase 2, mitochondrial): acts upstream of or within, IDA PMID:17189252
- Ndufs3 (NADH:ubiquinone oxidoreductase core subunit S3): involved in, ISS; ISO
- Ndufs4 (NADH:ubiquinone oxidoreductase core subunit S4): acts upstream of or within, IMP PMID:29501746 | involved in, IEA; ISO
- Ndufs6 (NADH:ubiquinone oxidoreductase core subunit S6): acts upstream of or within, IMP PMID:33323934; IMP (occurs in mesenchymal stem cell) PMID:33323934; IMP (occurs in mitochondrion) PMID:33323934
- Nfe2l2 (nuclear factor, erythroid derived 2, like 2): acts upstream of or within, IMP PMID:24866179
- Nnt (nicotinamide nucleotide transhydrogenase): involved in, ISS; ISO
- Nox4 (NADPH oxidase 4): involved in, IMP PMID:17942966
- P2rx7 (purinergic receptor P2X, ligand-gated ion channel, 7): acts upstream of or within, IMP PMID:17448897
- Pdgfb (platelet derived growth factor subunit B): involved in, ISS; ISO
- Pdk4 (pyruvate dehydrogenase kinase, isoenzyme 4): involved in, ISO
- Pmaip1 (phorbol-12-myristate-13-acetate-induced protein 1): involved in, ISO
- Prdx4 (peroxiredoxin 4): acts upstream of or within, IDA PMID:11229364
- Prex1 (phosphatidylinositol-3,4,5-trisphosphate-dependent Rac exchange factor 1): acts upstream of or within, IGI with Vav1 (occurs in neutrophil) PMID:21179475 | involved in, IEA
- Rfk (riboflavin kinase): acts upstream of or within, IGI with Tnf PMID:19641494; IGI with Tlr3 PMID:19641494
- Sh3pxd2a (SH3 and PX domains 2A): involved in, IMP PMID:19755709; IEA
- Snord32a (small nucleolar RNA, C/D box 32A): acts upstream of or within, IGI with Snord35a, Snord33, Snord34 PMID:27820699
- Snord33 (small nucleolar RNA, C/D box 33): acts upstream of or within, IGI with Snord35a, Snord32a, Snord34 PMID:27820699
- Snord34 (small nucleolar RNA, C/D box 34): acts upstream of or within, IGI with Snord35a, Snord33, Snord32a PMID:27820699
- Snord35a (small nucleolar RNA, C/D box 35A): acts upstream of or within, IGI with Snord33, Snord32a, Snord34 PMID:27820699
- Ucp2 (uncoupling protein 2 (mitochondrial, proton carrier)): involved in, IMP PMID:26919426
- Vav1 (vav guanine nucleotide exchange factor 1): acts upstream of or within, IGI with Prex1 (occurs in neutrophil) PMID:21178006

Genes annotated directly: involved in, ISS; IEA; ISO (5):
- Sesn2 (sestrin 2)
- Pla2r1 (phospholipase A2 receptor 1)
- Bnip3 (BCL2/adenovirus E1B interacting protein 3)
- Sod1 (superoxide dismutase 1, soluble)
- Sesn1 (sestrin 1)

Further genes annotated to more specific terms (66):
- Abcc1 (ATP-binding cassette, sub-family C member 1)
- Abcc9 (ATP-binding cassette, sub-family C member 9)
- Abcg2 (ATP binding cassette subfamily G member 2 (Junior blood group))
- Acox1 (acyl-Coenzyme A oxidase 1, palmitoyl)
- Ahr (aryl-hydrocarbon receptor)
- Aox3 (aldehyde oxidase 3)
- Apoa4 (apolipoprotein A-IV)
- Atp7a (ATPase, copper transporting, alpha polypeptide)
- Blvra (biliverdin reductase A)
- Blvrb (biliverdin reductase B)
- Cat (catalase)
- Cbs (cystathionine beta-synthase)
- Ccs (copper chaperone for superoxide dismutase)
- Cldn17 (claudin 17)
- Cybb (cytochrome b-245, beta polypeptide)
- Cycs (cytochrome c, somatic)
- Cyct (cytochrome c, testis)
- Cygb (cytoglobin)
- Cyp1a1 (cytochrome P450, family 1, subfamily a, polypeptide 1)
- Cyp1a2 (cytochrome P450, family 1, subfamily a, polypeptide 2)
- Cysltr1 (cysteinyl leukotriene receptor 1)
- Dmd (dystrophin, muscular dystrophy)
- Duoxa1 (dual oxidase maturation factor 1)
- Duoxa2 (dual oxidase maturation factor 2)
- Edn1 (endothelin 1)
- Fancc (Fanconi anemia, complementation group C)
- Gbf1 (golgi-specific brefeldin A-resistance factor 1)
- Gpx1 (glutathione peroxidase 1)
- Gpx3 (glutathione peroxidase 3)
- Immp2l (IMP2 inner mitochondrial membrane peptidase-like (S. cerevisiae))
- Inava (innate immunity activator)
- Letmd1 (LETM1 domain containing 1)
- Lipa (lipase A, lysosomal acid type)
- Mb (myoglobin)
- Mpo (myeloperoxidase)
- Mt3 (metallothionein 3)
- Naglu (alpha-N-acetylglucosaminidase (Sanfilippo disease IIIB))
- Ncf1 (neutrophil cytosolic factor 1)
- Ncf2 (neutrophil cytosolic factor 2)
- Ncf4 (neutrophil cytosolic factor 4)
- Nos2 (nitric oxide synthase 2, inducible)
- Nos3 (nitric oxide synthase 3, endothelial cell)
- Nox1 (NADPH oxidase 1)
- Nox3 (NADPH oxidase 3)
- Noxa1 (NADPH oxidase activator 1)
- Noxo1 (NADPH oxidase organizer 1)
- Nqo1 (NAD(P)H dehydrogenase, quinone 1)
- Nrros (negative regulator of reactive oxygen species)
- Park7 (Parkinson disease (autosomal recessive, early onset) 7)
- Prdx1 (peroxiredoxin 1)
- Prdx2 (peroxiredoxin 2)
- Prdx3 (peroxiredoxin 3)
- Prdx5 (peroxiredoxin 5)
- Prdx6 (peroxiredoxin 6)
- Prdx6b (peroxiredoxin 6B)
- Prg3 (proteoglycan 3)
- Pxdn (peroxidasin)
- Rac1 (Rac family small GTPase 1)
- Rac2 (Rac family small GTPase 2)
- Sh3pxd2b (SH3 and PX domains 2B)
- Slc1a1 (solute carrier family 1 (neuronal/epithelial high affinity glutamate transporter, system Xag), member 1)
- Sod2 (superoxide dismutase 2, mitochondrial)
- Sod3 (superoxide dismutase 3, extracellular)
- Tafa4 (TAFA chemokine like family member 4)
- Txn1 (thioredoxin 1)
- Txnrd1 (thioredoxin reductase 1)
